Transcription factor: Ell3 (elongation factor RNA polymerase II-like 3)
Species: Mus musculus
Database: TFLink, small- and large-scale evidence

Targets (1452):
2210418O10Rik 2410137M14Rik 4833439L19Rik 4930503L19Rik 4930524J08Rik 4930535I16Rik A830031A19Rik AA474408 Aak1 Aamp Aars2 Abca8b Abcb7 Abcg1 Abcg2 Abhd10 Abhd12 Abi2 Abi3 Abl2 Abraxas2 Acin1 Ackr4 Aco2 Acp2
Acss1 Actr3 Actr8 Acvr2b Adam19 Adamts1 Adamts10 Adamts3 Adamts6 Adgra2 Adgrv1 Adnp Afg1l Aftph Agbl5 Agfg1 Agpat1 Agtrap Ahdc1 Ahi1 Aip Akip1 Akt1s1 Aldh18a1 Aldh7a1
Alg12 Alg13 Alg3 Alg8 Alkbh1 Alkbh8 Amd1 Ampd3 Angel2 Ank3 Ankrd34c Ankrd35 Ankrd37 Ankrd55 Ankrd6 Anp32a Anxa11 Ap1g1 Ap2b1 Ap3d1 Ap4s1 Apbb2 Apc Apela Apoe
Arap2 Arhgap12 Arhgef2 Arhgef9 Arid3b Arl6ip6 Armcx1 Armcx2 Armcx4 Arsa Asb7 Asxl1 Ate1 Atf1 Atf7ip Atg4b Atl2 Atp13a3 Atp2c2 Atp5f1a Atp5f1d Atp5pb Atp6v0c Atp6v1g2 Atpaf2
Atrx Atxn2 Atxn7l1 Atxn7l3 AU040320 B3galt6 B3gnt2 B3gnt7 B4gat1 Bace1 Banp Baz1b Bbc3 Bbip1 Bcam Bcat1 Bcat2 Bcl3 Bcl9l Bdnf Birc2 Bloc1s5 Bltp3b Bmf Bmpr1b
Bnc2 Bnip1 Brd2 Bscl2 Btla Bud23 C2cd2l Ca14 Ca3 Cabp1 Cacna2d2 Cacnb3 Cacybp Calr Camk1d Camk2b Camk2n1 Camkmt Caml Cand2 Caprin1 Casd1 Cass4 Castor1 Castor2
Cat Catsperg1 Cbarp Cbl Cbln3 Cbx7 Ccdc124 Ccdc157 Ccdc162 Ccdc167 Ccdc171 Ccdc174 Ccdc25 Ccdc68 Ccdc71 Ccdc71l Ccdc9b Ccl20 Ccnd1 Ccne1 Ccnk Ccnl1 Cd37 Cd38 Cd63
Cdc14a Cdc14b Cdc42bpa Cdc42ep5 Cdc45 Cdh1 Cdin1 Cdk12 Cdk2ap1 Cdk5rap2 Cdk6 Cdkn1a Cdkn2a Cdx1 Cecr2 Celsr3 Cenpl Cenpo Cep112 Cep350 Cep89 Cerkl Cfap44 Cfap53 Chd2
Chd9 Chfr Chn1 Chrd Chrna9 Chtop Cic Clca1 Clcn2 Clec12a Clic1 Clk1 Cln3 Clps Cluh Cmklr2 Cnot11 Cnot2 Cnpy1 Cnpy4 Coa4 Cog4 Col13a1 Col20a1 Col2a1
Col5a1 Commd4 Commd9 Cops2 Cops5 Cops6 Coq8b Cox10 Cox7b Cox8a Cpsf4l Cradd Crat Crct1 Creld2 Crkl Crlf3 Crmp1 Crocc Crygn Cryz Cspp1 Csrp1 Cst3 Cstf2t
Ctbp2 Ctdnep1 Ctdsp2 Ctnnal1 Cttn Cuedc1 Cuedc2 Cul4b Cul9 Cwc27 Cxcl11 Cxxc1 Cyb5d2 Cyhr1 Cyp4f15 Cyp4x1 Cyyr1 D130052B06Rik D16Ertd472e Dab2 Dag1 Dap3 Dars2 Daxx Dbp
Dcaf12l2 Dcakd Dcdc2a Dcdc2b Dcun1d3 Ddx3x Ddx47 Ddx50 Deaf1 Dedd Dennd2c Deptor Dgke Dhps Dhx30 Dhx32 Dlg3 Dlgap3 Dmac2 Dmc1 Dnah14 Dnajc21 Dnajc30 Dnajc6 Dnajc7
Dnm2 Dnmt3a Dnmt3l Dohh Dok1 Dok2 Dpagt1 Dpf1 Dpm1 Dppa2 Dppa3 Drc8 Dsg2 Dtx1 Dynll2 E030030I06Rik E2f3 E2f7 Eapp Ebi3 Ece2 Ech1 Eci1 Eddm13 Ednrb
Eef1akmt4 Eef2kmt Ehd3 Eif2b5 Eif3e Eif3f Eif3h Eif4a1 Eif4g2 Eif5 Eif5a Ell Eln Elob Elobl Elovl6 Elp5 Emg1 En1 En2 Enah Eno1 Eno2 Enpp4 Ensa
Entrep3 Ep300 Epb41 Epb41l5 Epc1 Epha6 Ephx4 Eral1 Eras Erh Ermard Ermardl1 Ermardl2 Esp8 Esrp1 Esrra Esrrb Etv1 Etv4 Etv5 Ewsr1 Exd2 Exoc3l Exoc4 Exoc7
Exosc2 Faap20 Faim Fam110b Fam13c Fam168a Fam169a Fam169b Fam193a Fam193b Fam222b Fam53b Fancl Farsa Fastk Fat1 Fblim1 Fbln1 Fbn2 Fbxl18 Fbxl19 Fbxl20 Fbxl5 Fbxo11 Fbxo15
Fbxo24 Fbxo36 Fbxo38 Fbxo47 Fbxo5 Fgd5 Fgfr1 Fgfr2 Fiz1 Fkbp5 Fn1 Foxh1 Foxn3 Foxo4 Foxp1 Foxp2 Foxp4 Foxr2 Fpgs Frmd4b Frzb Fscn1 Ftsj3 Fubp3 Fundc1
Fut9 Fuz Fxr1 Fzd10 Fzd2 G0s2 G2e3 G430095P16Rik Gabarapl1 Gabrb2 Gadd45g Galc Galk2 Galnt2 Gapdh Gart Gas1 Gatad2a Gatad2b Gba1 Gcnt2 Gdi1 Gemin7 Gen1 Get3
Gga3 Ggn Ggnbp1 Ggt1 Gid4 Gid8 Gins1 Git1 Git2 Gjc1 Glcci1 Glce Gli1 Gls Glul Gm10295 Gm10549 Gm10643 Gm10762 Gm11627 Gm14393 Gm19426 Gm20604 Gm20695 Gm29427
Gm3625 Gm42688 Gm5444 Gm867 Gm9925 Gmeb1 Gmeb2 Gnai2 Gngt2 Gnl1 Gnl3l Gpatch4 Gpld1 Gpr155 Gpr19 Gpx1 Grcc10 Grhl3 Gripap1 Grk3 Grm8 Gse1 Gsk3b Gstt2 Gtf2e1
Gtf2h1 Gtf2i Gtf3c5 Gtf3c6 H1f2 H2ac15 H2ac20 H2bc21 H2bc7 H2bc9 H3-3a H3c2 H4c1 Hacd2 Hbp1 Hcfc1 Hdgf Hdlbp Hepacam2 Herc6 Hes1 Hinfp Hipk4 Hlf Hmbox1
Hmgb1 Hmgxb4 Hmx3 Hnrnpa2b1 Hnrnpd Hnrnph1 Hnrnph3 Hnrnpk Hnrnpl Hnrnpr Hnrnpu Hnrnpul1 Hoxb7 Hoxc13 Hps5 Hsd17b11 Hsd17b14 Hsp90ab1 Hspa8 Hspa9 Hspb1 Huwe1 Hvcn1 Icam1 Igf2bp1
Igf2bp3 Ik Il1rapl1 Il1rl2 Il33 Imp4 Impdh2 Inafm2 Inava Ing4 Ino80b Ino80d Inpp4b Ints14 Ints9 Ip6k2 Ipo8 Iqcg Irag2 Irf1 Irf2bpl Irx2 Irx3 Isca2 Iscu
Itga5 Itga6 Itm2b Itpk1 Itpka Itpr3 Itsn2 Izumo2 Jade2 Jarid2 Jph4 Kank2 Kansl2 Kat6a Kat6b Kat7 Katnip Kcna2 Kcnc2 Kcnd1 Kcnh2 Kcnh8 Kctd1 Kctd10 Kdm2b
Kdm3a Kdm5c Kdm6a Khdc4 Khdrbs1 Khnyn Kif5a Klf13 Klf16 Klf3 Klf4 Klhdc8b Klhl14 Klhl34 Klk11 Kmt2b Kmt2e Kmt5a Kmt5b Kmt5c Knl1 Knstrn Kntc1 Kpna2 Krcc1
Krt86 Kynu L1td1 L3mbtl2 Lama5 Lamb3 Large1 Lasp1 Ldb1 Ldha Lef1 Lefty1 Lemd1 Lemd2 Lgals1 Lhx1 Lhx4 Limk1 Lin28a Lin28b Lins1 Lix1 Llgl1 Llgl2 Lmf2
Lmna Lmtk3 Loxl3 Lrch4 Lrrc34 Lrrc41 Lrrc8d Lrriq4 Lrrk2 Lrrn4 Lrrtm3 Lrtm2 Ltbp4 Ly6e Macf1 Mad1l1 Mageb16 Maml2 Manba Map1lc3b Map2k5 Map2k6 Mapk1 Mapk11 Mapk8ip2
Marcks Mbd5 Mbip Mbtd1 Mc5r Mcf2 Mcf2l Mcmbp Mcts1 Mdc1 Mdk Mea1 Med13l Med24 Med25 Mettl16 Mettl22 Mettl3 Mettl9 Mex3a Mff Mfn1 Mfsd11 Mical1 Midn
Miga1 Mios Mkks Mkrn1 Mkrn3 Mlana Mlh3 Mllt10 Mllt3 Mllt6 Mmp25 Mon2 Morf4l2 Mov10 Mpdu1 Mphosph8 Mpped2 Mreg Mrm2 Mroh6 Mrpl1 Mrpl24 Mrpl35 Mrpl36 Mrpl46
Mrpl52 Mrpl58 Mrps10 Mrps11 Mrps15 Mrps18a Mrps18b Mrps27 Mrps35 Mrps7 Msc Msh6 Msrb2 Mtcl1 Mtf2 Mtln Mtmr10 Mtus1 Mtx3 Mus81 Mxd4 Mxi1 Myadml2 Mycn Myef2
Mylip Mylpf Mymx Myo10 Myo18a Myo1b Mypop Myrf N4bp1 N4bp2l2 Naa15 Naa16 Naa60 Nanog Napepld Narf Nars1 Nbas Nbea Ncbp3 Ncdn Nck2 Ncoa7 Ncor2 Ndor1
Ndrg3 Ndufa2 Ndufb5 Ndufs4 Ndufs7 Nectin2 Neurog3 Nfe2l1 Nfia Nfib Nfkbib Nfkbil1 Nfya Nfyb Nfyc Nhlrc3 Nhsl1 Niban2 Nid2 Nkiras2 Nkx2-2 Nmt1 Noct Nodal Nono
Nop58 Nopchap1 Notch4 Noxo1 Npc2 Npm3 Npr3 Nr1h3 Nr2f1 Nr2f6 Nr5a2 Nrarp Nrde2 Nrep Nrf1 Nrros Nrxn2 Nt5c3 Ntaq1 Ntn1 Nucb1 Nudt1 Nufip2 Numbl Nup35
Nup50 Oas1g Odad3 Ogt Oplah Orc4 Osbpl11 Osbpl1a Otop1 Otulin Oxa1l Oxsr1 Pabpc1 Padi4 Pafah1b1 Pafah1b3 Pagr1a Pagr1b Pald1 Papolg Pask Pax6 Pbld1 Pbld2 Pbx1
Pbx2 Pcbp1 Pcbp3 Pcbp4 Pcdh1 Pcdhgc4 Pcdhgc5 Pcf11 Pcif1 Pcolce Pcyt1b Pde4d Pde4dip Pde9a Pdgfa Pdgfc Pdlim1 Pdss2 Pdxp Peak1 Pef1 Pelp1 Pex12 Pex19 Pfdn1
Pfdn6 Pfkfb2 Pglyrp1 Phactr2 Phax Phb2 Phc2 Phf13 Phf21a Phf5a Phf8 Phlda2 Phldb1 Phyh Phyhd1 Pias1 Pik3c3 Pik3r3 Pip4p2 Pipox Pkdcc Plcb3 Plcxd1 Plec Plekha7
Plekhg5 Plgrkt Plin5 Plpbp Plxdc2 Pmf1 Pnisr Pnkd Pnpla6 Pnrc1 Pnrc2 Poglut1 Polr1a Pou2f1 Pou3f2 Pou3f3 Pou5f1 Pphln1 Ppp1r10 Ppp1r12b Ppp1r21 Ppp1r3f Ppp1r7 Ppp1r8 Ppp2ca
Ppp3cb Ppp4r2 Prepl Prex2 Prickle1 Prkci Prkcsh Prmt5 Prorp Proser1 Prpf38b Prpf40a Prps2 Prpsap1 Prr11 Prr14 Prr3 Prr36 Prrc1 Prrc2b Prrc2c Prtg Psenen Psmb1 Psmb5
Psmc5 Psmd7 Pspc1 Psrc1 Ptbp1 Ptcd2 Ptcd3 Ptf1a Ptk2b Ptk7 Ptma Ptp4a2 Ptpa Ptpn6 Ptpn9 Ptprz1 Ptrhd1 Pura Pwwp2b R3hdm2 Rab13 Rab28 Rab30 Rab34 Rab7
Rabgap1l Rabl3 Rac1 Racgap1 Rad23a Raf1 Ralgps2 Rara Rarg Rasgef1b Rasgrp2 Rasgrp4 Rassf7 Rbak Rbbp4 Rbbp7 Rbm19 Rbm25 Rbm38 Rbm47 Rbm5 Rbms1 Rbpj Rcc1l Rchy1
Rcor2 Rdh10 Rerg Rfx4 Rgs12 Rhbdd3 Rif1 Rigi Rimbp2 Rims2 Rin1 Ripply1 Rmi1 Rnd2 Rnf114 Rnf145 Rnf157 Rnf182 Rnf220 Rnf26 Rnf5 Rorc Rp2 Rpap1 Rpf2
Rpia Rpl13a Rpl18 Rpl23a Rpl34 Rpl35a Rpl41 Rpl6 Rpl7l1 Rpp30 Rprd2 Rps24 Rps27 Rps4x Rps9 Rptor Rragc Rragd Rrm1 Rrp15 Rrp36 Rsbn1 Rundc3a Runx1t1 Rusc2
Rxrb S100pbp Sall2 Sall4 Sart3 Sass6 Sbk1 Scd1 Scd2 Scfd1 Scgn Schip1 Scn8a Scp2 Scyl3 Sdf4 Sec23b Sema4b Sema4d Sema6a Septin1 Septin2 Septin7 Septin9 Serbp1
Serpina3i Serpinb9b Serpine1 Set Setd3 Sf3a1 Sf3b3 Sfmbt2 Sfswap Sh2d6 Sh3bgrl Sh3bp1 Sh3bp5l Sh3tc1 Shb Shc1 Shc4 Shld1 Shoc2 Sirt2 Six5 Ska2 Skil Skor1 Slc10a7
Slc12a2 Slc12a4 Slc13a2 Slc16a13 Slc16a9 Slc17a5 Slc25a1 Slc25a4 Slc25a44 Slc25a5 Slc25a53 Slc27a2 Slc29a1 Slc29a3 Slc2a3 Slc38a2 Slc39a14 Slc39a4 Slc39a7 Slc39a9 Slc3a2 Slc43a1 Slc44a2 Slc46a3 Slc4a5
Slc60a2c Slc6a16 Slc6a7 Slc6a8 Slc6a9 Slc7a3 Slc7a7 Slc7a9 Slfn9 Slirp Slk Slmap Slx4ip Smad6 Smad7 Smarca4 Smarce1 Smc6 Smcr8 Smim30 Smim43 Smndc1 Smpd3 Smpd5 Sms
Snap25 Snrnp35 Sntb2 Snw1 Socs2 Son Sowahb Sox11 Sox30 Sp1 Sp4 Spata31d1b Spc24 Spdye4b Speg Spg11 Sphk2 Spic Spink10 Spp1 Spred2 Spred3 Spry2 Spry4 Spta1
Src Srcap Srcin1 Srek1ip1 Srp72 Srrm2 Srrm4 Srsf1 Srsf2 Srsf5 Ssbp3 Ssc4d Ssmem1 Sspo Ssr2 St3gal2 Stag2 Stard6 Stk32b Stk38 Ston1 Sucla2 Sulf1 Sulf2 Sumf1
Sumo3 Supt5 Syn1 Syncrip Syndig1 Syne1 Syne2 Szrd1 Tab1 Tab2 Taf5 Taf6 Taf8 Tafa3 Tbc1d13 Tbc1d17 Tbc1d9 Tbkbp1 Tbl1x Tbl1xr1 Tbx3 Tcea3 Tceal8 Tcf4 Tcf7l2
Tdh Tead2 Teddm2 Tet2 Tet3 Tex14 Tex264 Tfeb Tg Tgfbr1 Tgif1 Tgif2 Tgm3 Thap4 Thra Thrap3 Tial1 Timm44 Timp4 Tjap1 Tle4 Tle5 Tle6 Tlk2 Tm9sf4
Tmc6 Tmc8 Tmcc1 Tmed10 Tmed9 Tmem101 Tmem126b Tmem131 Tmem164 Tmem168 Tmem203 Tmem209 Tmem253 Tmem40 Tmem80 Tmem88 Tmem94 Tmtc4 Tnik Tnk2 Tnks2 Tnnt1 Tnrc18 Tns1 Tob1
Tollip Tomm40l Top3a Tor1a Tor3a Tox Tpd52 Tpgs1 Tprn Traf7 Trappc13 Trappc2b Trbv12-2 Trim13 Trim23 Trim25 Trim6 Trim71 Triml2 Trip12 Trmt1 Trmt13 Trp53 Trp53bp1 Tsc1
Tsc22d1 Tsc22d4 Tsnaxip1 Tssk6 Ttc17 Ttc27 Tti2 Ttk Ttll11 Tuba1a Tuba1c Tubb5 Tulp1 Tulp4 Tut4 Tvp23a Txlng Txndc15 Txnip Tyro3 Tyw2 Tyw3 Tzmp1 U2af1l4 Uba2
Uba3 Ube2g1 Ube2i Ube2l3 Ube2r2 Ube2s Ube2w Ube3b Ube4b Ubiad1 Ubl3 Ubqln2 Uck2 Ufd1 Uncx Unkl Upf2 Upp1 Uqcrh Use1 Usf1 Usp10 Usp31 Usp32 Usp38
Usp44 Usp9x Uspl1 Utp18 Utp20 Vangl1 Vasp Vbp1 Vcan Vma22 Vps35l Vps50 Vrtn Wapl Washc4 Wdhd1 Wdr46 Wdr77 Wdtc1 Wipf2 Wiz Wnt8a Wrap53 Wsb2 Xkr6
Xpa Yap1 Yars1 Yars2 Ypel3 Ywhae Ywhag Ywhah Ywhaz Zbed6 Zbtb11 Zbtb17 Zbtb20 Zbtb24 Zbtb38 Zbtb4 Zbtb40 Zbtb7b Zbtb8a Zbtb8os Zc3h11a Zc3h4 Zc3h6 Zc3hc1 Zcchc10
Zcchc24 Zcchc4 Zcchc8 Zdhhc15 Zeb1 Zeb2 Zfp143 Zfp182 Zfp207 Zfp219 Zfp27 Zfp280d Zfp37 Zfp462 Zfp467 Zfp472 Zfp503 Zfp516 Zfp524 Zfp532 Zfp553 Zfp563 Zfp57 Zfp597 Zfp608
Zfp617 Zfp652 Zfp672 Zfp687 Zfp710 Zfp740 Zfp747 Zfp747l1 Zfp763 Zfp764 Zfp764l1 Zfp936 Zfp952 Zfp975 Zfp976 Zfyve26 Zic3 Zic4 Zkscan5 Zmym2 Zmym3 Zmynd8 Znrf1 Zscan10 Zwilch
Zzef1 Zzz3
